Komagataella phaffii GS115: curated Gene Ontology annotations
Source: UniProt-GOA
Evidence codes: EXP inferred from experiment; IDA direct assay; IMP mutant phenotype; IPI physical interaction; ISS sequence or structural similarity; TAS traceable author statement

6-phosphofructokinase complex (cellular component, GO:0005945)
- PFK1 (ATP-dependent 6-phosphofructokinase subunit alpha): part of, TAS PMID:9296392

Golgi membrane (cellular component, GO:0000139)
- PAS_chr3_0357 (Ceramide glucosyltransferase): located in, ISS

cytoplasm (cellular component, GO:0005737)
- GLG1 (Glycogenin): is active in, IDA PMID:38534311
- ATG26 (Sterol 3-beta-glucosyltransferase): located in, EXP PMID:12839986

endoplasmic reticulum membrane (cellular component, GO:0005789)
- SEC11 (Signal peptidase complex catalytic subunit SEC11): located in, ISS
- ALG3 (Dol-P-Man:Man(5)GlcNAc(2)-PP-Dol alpha-1,3-mannosyltransferase): located in, ISS

membrane (cellular component, GO:0016020)
- PEX6 (Peroxisomal ATPase PEX6): located in, EXP PMID:9447990
- PAS_chr4_0465 (Sphingolipid C9-methyltransferase): located in, EXP PMID:16339149
- PAS_chr4_0602 (Autophagy-related protein 37): located in, IDA PMID:24535825
- PEX1 (Peroxisomal ATPase PEX1): located in, EXP PMID:9447990

mitochondrial matrix (cellular component, GO:0005759)
- PAS_chr2-1_0323 (Succinate dehydrogenase assembly factor 2, mitochondrial): located in, ISS

mitochondrion (cellular component, GO:0005739)
- CCM1 (Mitochondrial 15S rRNA processing factor CCM1): located in, ISS

peroxisomal matrix (cellular component, GO:0005782)
- PAS_chr2-2_0186 (Peroxisomal targeting signal receptor): located in, ISS
- DAO1 (D-amino-acid oxidase): located in, ISS
- DDO (D-aspartate oxidase): located in, ISS
- PEX7 (Peroxisomal targeting signal 2 receptor): located in, EXP PMID:9472033; located in, EXP PMID:25009284

peroxisomal membrane (cellular component, GO:0005778)
- PEX2 (Peroxisomal biogenesis factor 2): located in, EXP PMID:8628321
- PAS_chr2-2_0186: located in, EXP PMID:7641682
- PEX8 (Peroxisomal biogenesis factor 8): located in, EXP PMID:7738036
- PEX36 (Peroxin-36): located in, EXP PMID:29037759
- PEX4 (Ubiquitin-conjugating enzyme E2 PEX4): located in, EXP PMID:8063827
- PEX3 (Peroxisomal membrane protein PEX3): located in, EXP PMID:8702562; located in, EXP PMID:10359594; located in, EXP PMID:21576455

peroxisome (cellular component, GO:0005777)
- DAO1: located in, IDA PMID:20550580
- PAS_chr4_0602: located in, IDA PMID:24535825

phagophore assembly site membrane (cellular component, GO:0034045)
- ATG26: located in, EXP PMID:12839986

vacuolar membrane (cellular component, GO:0005774)
- PAS_chr3_0953 (Vacuolar membrane protease): located in, ISS

vacuole (cellular component, GO:0005773)
- GLG1: located in, IDA (exists during cellular response to nitrogen starvation) PMID:38534311

D-amino acid catabolic process (biological process, GO:0019478)
- DDO: involved in, ISS

cell-cell self recognition (biological process, GO:0097656)
- FLO11 (Flocculation protein FLO11): involved in, IDA PMID:32286952

cellular response to glucose stimulus (biological process, GO:0071333)
- PFK1: involved in, IMP (causally upstream of peroxisome localization; causally upstream of autophagosome maturation) PMID:9296392

glycogen biosynthetic process (biological process, GO:0005978)
- GLG1: involved in, IMP PMID:38534311

glycolytic process through fructose-6-phosphate (biological process, GO:0061615)
- PFK1: involved in, IMP PMID:9296392

homotypic cell-cell adhesion (biological process, GO:0034109)
- FLO11: involved in, IDA PMID:32286952

micropexophagy (biological process, GO:0000426)
- PFK1: involved in, IMP (happens during cellular response to glucose stimulus) PMID:9296392

mitochondrial electron transport, succinate to ubiquinone (biological process, GO:0006121)
- PAS_chr2-1_0323: involved in, ISS

nitrogen utilization (biological process, GO:0019740)
- DAO1: involved in, IMP PMID:20550580
- DDO: involved in, IMP PMID:20550580

obsolete D-amino acid metabolic process (biological process, GO:0046416)
- DAO1: involved in, IMP PMID:20550580
- DDO: involved in, IMP PMID:20550580

peroxisome localization (biological process, GO:0060151)
- PFK1: involved in, IMP (happens during cellular response to glucose stimulus; part of autophagosome maturation) PMID:9296392

pexophagy (biological process, GO:0000425)
- PAS_chr4_0602: involved in, IMP PMID:24535825

positive regulation of autophagosome maturation (biological process, GO:1901098)
- PFK1: involved in, IMP (happens during peroxisome localization; happens during cellular response to glucose stimulus) PMID:9296392

protein-FAD linkage (biological process, GO:0018293)
- PAS_chr2-1_0323: involved in, ISS

6-phosphofructokinase activity (molecular function, GO:0003872)
- PFK1: contributes to, IMP PMID:9296392

ATP hydrolysis activity (molecular function, GO:0016887)
- PEX6: enables, ISS
- ACT1 (Actin): enables, ISS
- PEX1: enables, ISS

D-amino-acid oxidase activity (molecular function, GO:0003884)
- DAO1: enables, IMP PMID:20550580

D-aspartate oxidase activity (molecular function, GO:0008445)
- DDO: enables, IMP PMID:20550580; enables, ISS

D-glutamate oxidase activity (molecular function, GO:0047821)
- DDO: enables, ISS

FAD binding (molecular function, GO:0071949)
- DDO: enables, ISS

ceramide glucosyltransferase activity (molecular function, GO:0008120)
- PAS_chr3_0357: enables, EXP PMID:11443131

dol-P-Man:Man(5)GlcNAc(2)-PP-Dol alpha-1,3-mannosyltransferase activity (molecular function, GO:0052925)
- ALG3: enables, EXP PMID:15033937

fatty-acyl-CoA binding (molecular function, GO:0000062)
- PAS_chr4_0602: enables, IDA PMID:24535825

glycogenin glucosyltransferase activity (molecular function, GO:0008466)
- GLG1: enables, ISS

protein binding (molecular function, GO:0005515)
- FLO11: enables, IPI with UniProtKB:C4R2D7 (part of cell-cell self recognition) PMID:32286952
- PAS_chr4_0602: enables, IPI with UniProtKB:C4R5T1 PMID:24535825; enables, IPI with UniProtKB:C4R6F0 PMID:24535825
- ATG30 (Autophagy-related protein 30): enables, IPI with UniProtKB:C4R8D7 PMID:24535825
- PEX3: enables, IPI with UniProtKB:C4R8D7 PMID:24535825

signal peptidase activity (molecular function, GO:0009003)
- SEC11: enables, ISS

sterol 3-beta-glucosyltransferase activity (molecular function, GO:0016906)
- ATG26: enables, EXP PMID:14585290

ubiquitin conjugating enzyme activity (molecular function, GO:0061631)
- PEX4: enables, EXP PMID:23344950

ubiquitin protein ligase activity (molecular function, GO:0061630)
- PEX2: enables, EXP PMID:23344950
